Organism: Homo sapiens
Source: singleCellBase
Tissue: Gallbladder

Markers, PMID 32839463 (1):
LAG-3

Cell type: Lymphocyte cells, Gallbladder
Subtypes: Tumor-infiltrating lymphocytes
Papers: Integrated genomic analysis reveals mutated ELF3 as a potential gallbladder cancer vaccine candidate
